# MP_HAIRPIN_SPERM_FLAGELLUM

Organism: Mus musculus
Source: MSigDB 2026.2.Mm, Mammalian Phenotype Ontology

a structural alteration where the sperm flagellum becomes bent back (folded) on itself to form a hairpin (loop) structure; a sharp hairpin-like bend formation can disrupt the axial structures and cause the sperm tail to become kinked

Members (31):
Adcy10, Cep128, Ddhd1, Dnhd1, Emc10, Fhl5, Fkbp4, Gt(ROSA)26Sor, Hadh, Ido1, Lrp8, Mtmr14, Odf4, Prnd, Prss21, Rnf133, Ros1, Selenop, Septin4, Slc22a14, Slc26a8, Spag11a, Taf7l, Tekt2, Tekt3,
Tex44, Tmem217, Tmem225, Tmem232, Ttc29, Ttc6

Exact source: MP:0009243
